morphogenesis of an epithelial sheet
Danio rerio, FishEnrichr library Phenotype GeneRIF Predicted zscore

Set type: genes predicted for the term from their co-expression with genes already linked to it

Genes (109):
- hcfc1a (host cell factor C1a)
- csad (cysteine sulfinic acid decarboxylase)
- gpc4 (glypican 4)
- cers2b (ceramide synthase 2b)
- ctnna1 (catenin alpha 1)
- wnt5b (wingless-type MMTV integration site family, member 5b)
- alcamb (activated leukocyte cell adhesion molecule b)
- ryk (receptor like tyrosine kinase)
- grhl3 (grainyhead like transcription factor 3)
- cyp26a1 (cytochrome P450 family 26 subfamily A member 1)
- mych (myelocytomatosis oncogene homolog)
- sall4 (spalt-like transcription factor 4)
- net1 (neuroepithelial cell transforming 1)
- dld (deltaD)
- esco2 (establishment of sister chromatid cohesion N-acetyltransferase 2)
- pwp2h (PWP2 small subunit processome component)
- fzd7a (frizzled class receptor 7a)
- vangl2 (VANGL planar cell polarity protein 2)
- racgap1 (Rac GTPase activating protein 1)
- arf1 (ARF GTPase 1)
- her1 (hairy-related 1)
- snu13b (SNU13 homolog, small nuclear ribonucleoprotein b (U4/U6.U5))
- rarab (retinoic acid receptor, alpha b)
- rad21a (RAD21 cohesin complex component a)
- bmp2b (bone morphogenetic protein 2b)
- rac1a (Rac family small GTPase 1a)
- cxadr (CXADR cell adhesion molecule)
- cdx4 (caudal type homeobox 4)
- smarca4a (SWI/SNF related BAF chromatin remodeling complex subunit ATPase 4a)
- dvl2 (dishevelled segment polarity protein 2)
- igf2bp1 (insulin like growth factor 2 mRNA binding protein 1)
- ybx1 (Y box binding protein 1)
- ctcf (CCCTC-binding factor (zinc finger protein))
- hes6 (hes family bHLH transcription factor 6)
- pnn (pinin, desmosome associated protein)
- rbmx (RNA binding motif protein X-linked)
- sox11b (SRY-box transcription factor 11b)
- fgfr1a (fibroblast growth factor receptor 1a)
- sae1 (SUMO1 activating enzyme subunit 1)
- bms1 (BMS1 ribosome biogenesis factor)
- smo (smoothened, frizzled class receptor)
- gna13b (G protein subunit alpha 13b)
- ajuba (ajuba LIM protein)
- ezh2 (enhancer of zeste 2 polycomb repressive complex 2 subunit)
- panx1a (pannexin 1a)
- id1 (inhibitor of DNA binding 1, HLH protein)
- foxi1 (forkhead box i1)
- vox (ventral homeobox)
- etv4 (ETS variant transcription factor 4)
- ssrp1a (structure specific recognition protein 1a)
- eve1 (even-skipped-like1)
- tjp3 (tight junction protein 3)
- smad5 (SMAD family member 5)
- nog1 (noggin 1)
- vrtn (vertebrae development associated)
- sulf1 (sulfatase 1)
- fzd7b (frizzled class receptor 7b)
- krt8 (keratin 8)
- snai1a (snail family zinc finger 1a)
- gspt1l (G1 to S phase transition 1, like)
- dkc1 (dyskerin pseudouridine synthase 1)
- smarcc1a (SWI/SNF related BAF chromatin remodeling complex subunit C1a)
- cdc25b (cell division cycle 25B)
- tdgf1 (teratocarcinoma-derived growth factor 1)
- gbx1 (gastrulation brain homeobox 1)
- ttk (ttk protein kinase)
- slc43a1a (solute carrier family 43 member 1a)
- ddx39ab (DExD-box helicase 39Ab)
- ror2 (receptor tyrosine kinase-like orphan receptor 2)
- fbl (fibrillarin rRNA 2'-O-methyltransferase)
- cdt1 (chromatin licensing and DNA replication factor 1)
- lamb1a (laminin subunit beta 1a)
- sfrp1a (secreted frizzled-related protein 1a)
- akap12b (A-kinase anchoring protein 12b)
- wls (Wnt ligand secretion mediator)
- mttp (microsomal triglyceride transfer protein)
- efnb2b (ephrin B2b)
- wnt11 (wingless-type MMTV integration site family, member 11)
- pou5f3 (POU domain, class 5, transcription factor 3)
- metap2b (methionyl aminopeptidase 2b)
- cdc6 (cell division cycle 6 homolog (S. cerevisiae))
- dtl (denticleless E3 ubiquitin protein ligase adapter)
- tbxta (T-box transcription factor Ta)
- etv5b (ETS variant transcription factor 5b)
- lft1 (lefty1)
- gsc (goosecoid)
- stm (starmaker)
- pard6gb (par-6 family cell polarity regulator gamma b)
- elavl1a (ELAV like RNA binding protein 1a)
- ddx27 (DEAD-box helicase 27)
- ruvbl2 (RuvB-like AAA ATPase 2)
- hdac1 (histone deacetylase 1)
- ctnnb2 (catenin, beta 2)
- tp53 (tumor protein p53)
- her7 (hairy and enhancer of split related-7)
- ncaph (non-SMC condensin I complex, subunit H)
- itga5 (integrin subunit alpha 5)
- fgf3 (fibroblast growth factor 3)
- foxa3 (forkhead box A3)
- gata6 (GATA binding protein 6)
- apela (apelin receptor early endogenous ligand)
- amotl2a (angiomotin like 2a)
- ephb4b (eph receptor B4b)
- ism1 (isthmin 1)
- ccnd1 (cyclin D1)
- lama1 (laminin subunit alpha 1)
- nucleolin (nucleolin multifunctional protein)
- uhrf1 (ubiquitin-like with PHD and ring finger domains 1)
- chd7 (chromodomain helicase DNA binding protein 7)
